Esr Raised
Homo sapiens, Harmonizome dataset DisGeNET Gene-Phenotype Associations

Link: https://www.disgenet.org/browser/0/1/0/C0151632
Set type: phenotype
Association: gene-phenotype associations curated from genetic association studies
Measurement: genetic association by data aggregation from genome-wide association and other genetic association studies

Genes (36):
- MVK (mevalonate kinase)
- IL2RB (interleukin 2 receptor subunit beta)
- IL2RA (interleukin 2 receptor subunit alpha)
- COPA (coat protein complex I subunit alpha)
- ANKRD55 (ankyrin repeat domain 55)
- POMP (proteasome maturation protein)
- NLRC4 (NLR family CARD domain containing 4)
- SPP1 (secreted phosphoprotein 1)
- IFNGR1 (interferon gamma receptor 1)
- STAT4 (signal transducer and activator of transcription 4)
- PSMB4 (proteasome 20S subunit beta 4)
- NLRP3 (NLR family pyrin domain containing 3)
- PRTN3 (proteinase 3)
- HLA-DRB1 (major histocompatibility complex, class II, DR beta 1)
- PTPN2 (protein tyrosine phosphatase non-receptor type 2)
- STING1 (stimulator of interferon response cGAMP interactor 1)
- IL6 (interleukin 6)
- C1QA (complement C1q A chain)
- ARPC1B (actin related protein 2/3 complex subunit 1B)
- C1R (complement C1r)
- LACC1 (laccase domain multifunctional purine nucleosidase 1)
- PTPN22 (protein tyrosine phosphatase non-receptor type 22)
- PSMB9 (proteasome 20S subunit beta 9)
- TGFB1 (transforming growth factor beta 1)
- IRAK1 (interleukin 1 receptor associated kinase 1)
- CD247 (CD247 molecule)
- HLA-DPB1 (major histocompatibility complex, class II, DP beta 1)
- PSMB8 (proteasome 20S subunit beta 8)
- CTLA4 (cytotoxic T-lymphocyte associated protein 4)
- MIF (macrophage migration inhibitory factor)
- ITK (IL2 inducible T cell kinase)
- MEFV (MEFV innate immunity regulator, pyrin)
- TNFRSF1A (TNF receptor superfamily member 1A)
- MYD88 (MYD88 innate immune signal transduction adaptor)
- HLA-DPA1 (major histocompatibility complex, class II, DP alpha 1)
- TREX1 (three prime repair exonuclease 1)
